# ULK1 (unc-51 like autophagy activating kinase 1)

Organism: Homo sapiens
Source: KEA3, BioGRID 2021 library
Content: binding partners from BioGRID

Interacting proteins (86):
- PRKAG3 (protein kinase AMP-activated non-catalytic subunit gamma 3)
- MAPK14 (mitogen-activated protein kinase 14)
- MLST8 (MTOR associated protein MLST8)
- USP10 (ubiquitin specific peptidase 10)
- ATG16L1 (autophagy related 16 like 1)
- TRIM32 (tripartite motif containing 32)
- IRF3 (interferon regulatory factor 3)
- PRKAA2 (protein kinase AMP-activated catalytic subunit alpha 2)
- USP20 (ubiquitin specific peptidase 20)
- MTOR (mechanistic target of rapamycin kinase)
- MUL1 (mitochondrial E3 ubiquitin protein ligase 1)
- OCLN (occludin)
- PRKAB2 (protein kinase AMP-activated non-catalytic subunit beta 2)
- TRIM16 (tripartite motif containing 16)
- WASHC3 (WASH complex subunit 3)
- SMCR8 (SMCR8-C9orf72 complex subunit)
- HTT (huntingtin)
- RAB1A (RAB1A, member RAS oncogene family)
- NLRP3 (NLR family pyrin domain containing 3)
- PRKAA1 (protein kinase AMP-activated catalytic subunit alpha 1)
- WDR48 (WD repeat domain 48)
- KIF14 (kinesin family member 14)
- FLCN (folliculin)
- PRKAG1 (protein kinase AMP-activated non-catalytic subunit gamma 1)
- TRAF6 (TNF receptor associated factor 6)
- PKM (pyruvate kinase M1/2)
- NEDD4 (NEDD4 E3 ubiquitin protein ligase)
- RALB (RAS like proto-oncogene B)
- ATG101 (autophagy related 101)
- KEAP1 (kelch like ECH associated protein 1)
- HSP90AA1 (heat shock protein 90 alpha family class A member 1)
- CDC37 (cell division cycle 37, HSP90 cochaperone)
- ATG14 (autophagy related 14)
- EXOC8 (exocyst complex component 8)
- GABARAPL1 (GABA type A receptor associated protein like 1)
- RB1CC1 (RB1 inducible coiled-coil 1)
- VIM (vimentin)
- BCL2L13 (BCL2 like 13)
- ULK1 (unc-51 like autophagy activating kinase 1)
- ATG9A (autophagy related 9A)
- USP1 (ubiquitin specific peptidase 1)
- HDAC6 (histone deacetylase 6)
- GABARAPL2 (GABA type A receptor associated protein like 2)
- LYN (LYN proto-oncogene, Src family tyrosine kinase)
- BIRC2 (baculoviral IAP repeat containing 2)
- NRBF2 (nuclear receptor binding factor 2)
- GABARAP (GABA type A receptor-associated protein)
- NEDD4L (NEDD4 like E3 ubiquitin protein ligase)
- BECN1 (beclin 1)
- AMBRA1 (autophagy and beclin 1 regulator 1)
- TRIM21 (tripartite motif containing 21)
- ATG13 (autophagy related 13)
- EXOC2 (exocyst complex component 2)
- RAD51 (RAD51 recombinase)
- MAP1LC3B (microtubule associated protein 1 light chain 3 beta)
- MEFV (MEFV innate immunity regulator, pyrin)
- IRGM (immunity related GTPase M)
- SQSTM1 (sequestosome 1)
- H2AX (H2A.X variant histone)
- MAP1LC3A (microtubule associated protein 1 light chain 3 alpha)
- SYNGAP1 (synaptic Ras GTPase activating protein 1)
- DAPK3 (death associated protein kinase 3)
- LDHA (lactate dehydrogenase A)
- SESN2 (sestrin 2)
- OPTN (optineurin)
- BAD (BCL2 associated agonist of cell death)
- PINK1 (PTEN induced kinase 1)
- PPP1CA (protein phosphatase 1 catalytic subunit alpha)
- PRKAB1 (protein kinase AMP-activated non-catalytic subunit beta 1)
- ATG4B (autophagy related 4B cysteine peptidase)
- RPTOR (regulatory associated protein of MTOR complex 1)
- TRIM25 (tripartite motif containing 25)
- MBP (myelin basic protein)
- CALCOCO2 (calcium binding and coiled-coil domain 2)
- MAP4 (microtubule associated protein 4)
- SDCBP (syndecan binding protein)
- G3BP1 (G3BP stress granule assembly factor 1)
- SEC16A (SEC16 homolog A, endoplasmic reticulum export factor)
- C9orf72 (C9orf72-SMCR8 complex subunit)
- PTCH1 (patched 1)
- STYK1 (STY kinase 1)
- ULK2 (unc-51 like autophagy activating kinase 2)
- UBC (ubiquitin C)
- MAP1LC3C (microtubule associated protein 1 light chain 3 gamma)
- TBK1 (TANK binding kinase 1)
- PARP1 (poly(ADP-ribose) polymerase 1)
